GO0042420 dopamine catabolic process
Homo sapiens, miEAA, miRWalk GO mature

microRNAs (3):
- hsa-miR-16-5p
- hsa-miR-22-3p
- hsa-miR-335-5p
